microRNA set: mitotic DNA damage checkpoint signaling (GO:0044773)
Species: Mus musculus
Database: miEAA, GO Annotations indirect mature

microRNAs (36):
- mmu-miR-3082-5p
- mmu-miR-5127
- mmu-miR-3113-5p
- mmu-miR-150-5p
- mmu-miR-139-5p
- mmu-miR-291a-3p
- mmu-miR-1946a
- mmu-miR-1981-5p
- mmu-miR-298-5p
- mmu-miR-294-3p
- mmu-miR-759
- mmu-miR-3087-3p
- mmu-miR-1946b
- mmu-miR-3110-5p
- mmu-miR-804
- mmu-miR-302a-3p
- mmu-miR-5125
- mmu-miR-302b-3p
- mmu-miR-706
- mmu-miR-1971
- mmu-miR-3079-5p
- mmu-miR-1199-5p
- mmu-miR-105
- mmu-miR-295-3p
- mmu-miR-665-3p
- mmu-miR-687
- mmu-miR-125a-3p
- mmu-miR-290a-5p
- mmu-miR-546
- mmu-miR-292a-5p
- mmu-miR-1195
- mmu-miR-3470b
- mmu-miR-5135
- mmu-miR-3089-5p
- mmu-miR-302d-3p
- mmu-miR-709
